Organism: Homo sapiens
Source: Rat Genome Database disease ontology annotations
Evidence codes: IAGP association of genotype and phenotype

Genes annotated directly (1):
- GMPPB (GDP-mannose pyrophosphorylase B): IAGP from ClinVar; IAGP from OMIM; IAGP from ClinVar PMID:16199547; 8 more

Disease: autosomal recessive limb-girdle muscular dystrophy type 2T
An autosomal recessive limb-girdle muscular dystrophy that has material basis in homozygous or compound heterozygous mutation in the GMPPB gene encoding the beta subunit of GDP-mannose pyrophosphorylase on chromosome 3p21.
Identifier: DOID:0110294
Synonyms: LGMD2T; MDDGC14; muscular dystrophy-dystroglycanopathy (limb-girdle) type C14; muscular dystrophy-dystroglycanopathy limb-girdle GMPPB-related; muscular dystrophy limb-girdle type 2T
Parent terms: is a autosomal recessive limb-girdle muscular dystrophy
